Organism: Gallus gallus
Source: Gene Ontology annotations
Aspect: molecular function
Evidence codes: IBA biological aspect of ancestor; IEA electronic annotation; ISS sequence or structural similarity

Genes annotated directly (3):
- RAG2 (recombination activating gene 2): enables, IEA; ISS
- SPIN1 (spindlin 1): enables, IBA
- SPIN1L (spindlin 1 like): enables, IBA

Genes annotated directly: enables, IBA; IEA (4):
ING1, ING3, MORC4, ING4

Genes annotated directly: enables, IEA (5):
- PHF2 (PHD finger protein 2)
- PYGO1 (pygopus family PHD finger 1)
- KMT2E (lysine methyltransferase 2E)
- TAF3 (TATA-box binding protein associated factor 3)
- PHF19 (PHD finger protein 19)

GO term: histone H3K4me3 reader activity
A histone reader that recognizes a histone H3 trimethylated at lysine 4.
Identifier: GO:0140002
Parent terms: is a histone H3 reader activity
